Organism: Drosophila melanogaster
Source: Alliance of Genome Resources disease annotations
Evidence codes: IEA electronic annotation

Associated genes (1):
- SerRS (Seryl-tRNA synthetase): implicated via orthology, IEA based on SARS1 (Hsa)

Disease: neurodevelopmental disorder with microcephaly, ataxia, and seizures
An autosomal recessive intellectual developmental disorder characterized by global developmental delay and early-onset seizures that has material basis in homozygous or compound heterozygous mutation in the SARS1 gene on chromosome 1p13.
Identifier: DOID:0070754
Synonyms: NEDMAS; SARS1-related condition; SARS1-related disorders
Parent terms: is a autosomal recessive intellectual developmental disorder; is a microcephaly
